GO0001105 rna polymerase ii transcription coactivator activity
Homo sapiens, miEAA, miRWalk GO mature

microRNAs (60):
- hsa-miR-375-3p
- hsa-miR-335-5p
- hsa-miR-1301-3p
- hsa-miR-129-5p
- hsa-miR-222-3p
- hsa-miR-148b-3p
- hsa-miR-186-5p
- hsa-miR-129-2-3p
- hsa-miR-339-5p
- hsa-miR-191-5p
- hsa-let-7d-5p
- hsa-miR-30a-5p
- hsa-miR-98-5p
- hsa-miR-199a-5p
- hsa-miR-124-3p
- hsa-miR-21-5p
- hsa-miR-760
- hsa-miR-200a-3p
- hsa-miR-18a-3p
- hsa-miR-204-5p
- hsa-miR-141-3p
- hsa-miR-221-3p
- hsa-miR-30b-5p
- hsa-miR-423-5p
- hsa-miR-149-5p
- hsa-miR-19b-3p
- hsa-let-7a-5p
- hsa-miR-181a-5p
- hsa-miR-132-3p
- hsa-miR-193b-3p
- hsa-miR-211-5p
- hsa-miR-100-5p
- hsa-miR-200b-3p
- hsa-miR-192-5p
- hsa-miR-17-5p
- hsa-miR-423-3p
- hsa-miR-128-3p
- hsa-miR-103a-3p
- hsa-miR-769-5p
- hsa-miR-1-3p
- hsa-miR-429
- hsa-miR-324-3p
- hsa-miR-27a-3p
- hsa-miR-125b-5p
- hsa-miR-155-5p
- hsa-miR-200c-3p
- hsa-miR-183-5p
- hsa-miR-199a-3p
- hsa-miR-590-3p
- hsa-miR-935
- hsa-miR-138-5p
- hsa-miR-615-3p
- hsa-let-7e-5p
- hsa-miR-340-5p
- hsa-miR-215-5p
- hsa-miR-30a-3p
- hsa-miR-30c-5p
- hsa-miR-26b-5p
- hsa-miR-151a-5p
- hsa-miR-296-3p
